Organism: Mus musculus
Source: Gene Ontology annotations
Aspect: biological process
Evidence codes: IMP mutant phenotype

Genes annotated directly (4):
- Egfr (epidermal growth factor receptor): acts upstream of or within, IMP PMID:7618084
- Ar (androgen receptor): acts upstream of or within, IMP PMID:17652515
- Gdf7 (growth differentiation factor 7): acts upstream of or within, IMP PMID:11356025
- Hoxd13 (homeobox D13): acts upstream of or within, IMP PMID:9097018

Further genes annotated to more specific terms (18):
- Gli2 (GLI-Kruppel family member GLI2)
- Ovol2 (ovo like zinc finger 2)
- Hhex (hematopoietically expressed homeobox)
- Pthlh (parathyroid hormone-like peptide)
- Gatad2a (GATA zinc finger domain containing 2A)
- Fgf10 (fibroblast growth factor 10)
- Hif1a (hypoxia inducible factor 1, alpha subunit)
- Luzp1 (leucine zipper protein 1)
- Sostdc1 (sclerostin domain containing 1)
- Cecr2 (CECR2, histone acetyl-lysine reader)
- Fgfr2 (fibroblast growth factor receptor 2)
- Trp63 (transformation related protein 63)
- Cfl1 (cofilin 1, non-muscle)
- Nodal (nodal growth differentiation factor)
- Bmp5 (bone morphogenetic protein 5)
- Rdh10 (retinol dehydrogenase 10 (all-trans))
- Bmp7 (bone morphogenetic protein 7)
- Nog (noggin)

GO term: morphogenesis of an epithelial fold
The morphogenetic process in which an epithelial sheet bends along a linear axis.
Identifier: GO:0060571
Synonyms: epithelial folding
Parent terms: is a morphogenesis of an epithelium
Child terms with annotated genes: neural fold formation (9); neural fold bending (1); morphogenesis of an epithelial bud (9)
